GO term: mast cell proliferation
Species: Rattus norvegicus
Database: Gene Ontology annotations
Description: The expansion of a mast cell population by cell division.
Identifier: GO:0070662
Parent terms: is a leukocyte proliferation
Aspect: biological process
Evidence codes: ISO sequence orthology

Genes annotated directly (1):
- Mcemp1 (mast cell-expressed membrane protein 1): acts upstream of or within, ISO
